Organism: Candida albicans SC5314
Source: Candida Genome Database phenotype annotations

Genes whose perturbation gives this phenotype (34):
- AHR1 (Zn(II)2Cys6 transcription factor AHR1): null, homozygous diploid, systematic mutation set, strongly sensitive PMID:20041210
- ALT1 (alanine transaminase): null, heterozygous diploid, competitive growth PMID:17604452
- CAALFM_C104120CA (U2 snRNP complex subunit): null, heterozygous diploid, competitive growth PMID:17604452
- CAALFM_C111000CA (uncharacterized protein): null, heterozygous diploid, competitive growth PMID:17604452
- CAALFM_C405010WA (uncharacterized protein): null, heterozygous diploid, competitive growth PMID:17604452
- CAALFM_C504530WA (mitochondrial 37S ribosomal protein mS42): null, heterozygous diploid, competitive growth PMID:17604452
- CAALFM_C603290WA (uncharacterized protein): null, homozygous diploid, systematic mutation set PMID:22581526
- CAALFM_CR09190CA (uncharacterized protein): null, heterozygous diploid, competitive growth PMID:17604452
- CAP1 (DNA-binding transcription factor): null, homozygous diploid, systematic mutation set, strongly sensitive PMID:20041210
- DOT6 (Dot6p): null, homozygous diploid, systematic mutation set PMID:22581526
- ERB1 (Erb1p): null, heterozygous diploid, competitive growth PMID:17604452
- GIS2 (mRNA-binding translational activator): null, homozygous diploid, systematic mutation set, strongly sensitive PMID:20041210
- GSC1 (1,3-beta-glucan synthase): unspecified, unknown ploidy, classical genetics PMID:15793151
- IPI3: null, heterozygous diploid, competitive growth PMID:17604452
- LAS1 (rRNA-processing protein): null, heterozygous diploid, competitive growth PMID:17604452
- NDT80 (transcription factor): null, homozygous diploid, systematic mutation set, severely sensitive PMID:20041210
- NOG1 (putative GTPase): null, heterozygous diploid, competitive growth PMID:17604452
- NOP4 (mRNA-binding ribosome biosynthesis protein): null, heterozygous diploid, competitive growth PMID:17604452
- NRG1 (Nrg1p): null, homozygous diploid, systematic mutation set, strongly sensitive PMID:20041210
- PDE2 (3',5'-cyclic-nucleotide phosphodiesterase): null, homozygous diploid, classical genetics PMID:15789349
- PES1 (mRNA-binding ribosome synthesis protein): null, heterozygous diploid, competitive growth PMID:17604452
- RCA1 (Rca1p): null, homozygous diploid, systematic mutation set PMID:22581526
- RIX1: null, heterozygous diploid, competitive growth PMID:17604452
- RLP24 (ATPase-activating ribosome biosynthesis protein): null, heterozygous diploid, competitive growth PMID:17604452
- RPF2 (rRNA-binding ribosome biosynthesis protein): null, heterozygous diploid, competitive growth PMID:17604452
- RRP6 (exosome nuclease subunit): null, heterozygous diploid, competitive growth PMID:17604452
- RRS1 (Rrs1p): null, heterozygous diploid, competitive growth PMID:17604452
- RTT109 (H3 histone acetyltransferase): null, homozygous diploid, classical genetics PMID:20080646
- SFL1 (Sfl1p): null, homozygous diploid, systematic mutation set, strongly sensitive PMID:20041210
- TEA1 (Tea1p): null, homozygous diploid, systematic mutation set, strongly sensitive PMID:20041210
- TPO3 (spermine transporter): null, heterozygous diploid, competitive growth PMID:17604452
- TUP1 (chromatin-silencing transcriptional regulator): null, homozygous diploid, systematic mutation set, strongly sensitive PMID:20041210
- WOR4 (Wor4p): null, homozygous diploid, systematic mutation set PMID:22581526
- ZCF3 (Zcf3p): null, homozygous diploid, systematic mutation set, strongly sensitive PMID:20041210

Phenotype: resistance to chemicals: decreased (flucytosine)
Parent terms: is a resistance to chemicals: decreased
